Relations of Homo sapiens MARCHF4 in curated interaction databases, through Pathway Commons

MARCHF4 interacts with ABCA2 (BioGRID) [PMID 33961781]; ABCA3 (BioGRID) [PMID 33961781]; ABCA7 (BioGRID) [PMID 33961781]; ABCB9 (BioGRID) [PMID 33961781]; ABCC10 (BioGRID) [PMID 33961781]; ABCD4 (BioGRID) [PMID 33961781]; ABHD6 (BioGRID) [PMID 33961781]; ACVR2B (BioGRID) [PMID 33961781]; ADCK2 (BioGRID) [PMID 33961781]; ADCY3 (BioGRID) [PMID 33961781]; ALDH1B1 (BioGRID) [PMID 32614325]; ANKRD13C (BioGRID) [PMID 33961781]; ANO5 (BioGRID) [PMID 33961781]; ANO6 (BioGRID) [PMID 33961781]; ARF5 (BioGRID) [PMID 33961781]; ATG9A (BioGRID) [PMID 33961781]; ATL3 (BioGRID) [PMID 33961781]; ATP13A2 (BioGRID) [PMID 33961781]; ATP2A3 (BioGRID) [PMID 33961781]; BAG2 (BioGRID) [PMID 32614325]; BET1 (BioGRID) [PMID 33961781]; BMPR1A (BioGRID) [PMID 33961781]; BTN2A2 (BioGRID) [PMID 33961781]; C1orf43 (BioGRID) [PMID 33961781]; C2CD2L (BioGRID) [PMID 33961781].
MARCHF4 interacts with CAPN15 (BioGRID) [PMID 33961781]; CBR1 (BioGRID) [PMID 32614325]; CD4 (HPRD) [PMID 14722266]; CDKAL1 (BioGRID) [PMID 32614325]; CLN6 (BioGRID) [PMID 32614325]; CLPTM1L (BioGRID) [PMID 32614325]; CTSB (BioGRID) [PMID 32614325]; CYB5R1 (BioGRID) [PMID 33961781]; CYP51A1 (BioGRID) [PMID 33961781]; DGKE (BioGRID) [PMID 32614325]; DHRS3 (BioGRID) [PMID 33961781]; DHRS7 (BioGRID) [PMID 33961781]; DIPK1A (BioGRID) [PMID 33961781]; DNAJB12 (BioGRID) [PMID 32614325]; DNAJC16 (BioGRID) [PMID 32614325]; DNAJC18 (BioGRID) [PMID 32614325, 33961781]; ENTREP3 (BioGRID) [PMID 33961781]; EPHX1 (BioGRID) [PMID 33961781]; ERLEC1 (BioGRID) [PMID 32614325]; FAM131B (BioGRID) [PMID 32614325]; FERMT2 (BioGRID) [PMID 33961781]; GHDC (BioGRID) [PMID 33961781]; GLA (BioGRID) [PMID 32614325]; GRAMD1A (BioGRID) [PMID 32614325]; HMGCR (BioGRID) [PMID 32614325].
MARCHF4 interacts with HSPA5 (BioGRID) [PMID 32614325]; KCNG1 (BioGRID) [PMID 33961781]; KCNT2 (BioGRID) [PMID 33961781]; LCLAT1 (BioGRID) [PMID 33961781]; LGR4 (BioGRID) [PMID 33961781]; LPCAT1 (BioGRID) [PMID 32614325]; LRP10 (BioGRID) [PMID 33961781]; LRP12 (BioGRID) [PMID 33961781]; LRP5 (BioGRID) [PMID 33961781]; LSR (BioGRID) [PMID 32614325]; MARCHF6 (BioGRID) [PMID 33961781]; MTARC1 (BioGRID) [PMID 33961781]; NCSTN (BioGRID) [PMID 32614325]; NRN1 (BioGRID) [PMID 33961781]; NUS1 (BioGRID) [PMID 33961781]; PCNX3 (BioGRID) [PMID 33961781]; PDE3B (BioGRID) [PMID 32614325, 33961781]; PIGA (BioGRID) [PMID 33961781]; PIGQ (BioGRID) [PMID 33961781]; PON2 (BioGRID) [PMID 32614325]; PPP1R15B (BioGRID) [PMID 33961781]; PREB (BioGRID) [PMID 32614325]; PTPRA (BioGRID) [PMID 33961781]; RAB6B (BioGRID) [PMID 33961781]; RETSAT (BioGRID) [PMID 33961781].
MARCHF4 interacts with RHBDD1 (BioGRID) [PMID 33961781]; S100A9 (BioGRID) [PMID 32614325]; SARAF (BioGRID) [PMID 33961781]; SARS1 (BioGRID) [PMID 32614325]; SDF2L1 (BioGRID) [PMID 32614325]; SLC12A4 (BioGRID) [PMID 33961781]; SLC12A6 (BioGRID) [PMID 33961781]; SLC12A7 (BioGRID) [PMID 33961781]; SLC27A3 (BioGRID) [PMID 32614325]; SLC30A1 (BioGRID) [PMID 33961781]; SMPD2 (BioGRID) [PMID 33961781]; SNX14 (BioGRID) [PMID 33961781]; SORT1 (BioGRID) [PMID 32614325]; SQLE (BioGRID) [PMID 33961781]; SREBF2 (BioGRID) [PMID 33961781]; ST7 (BioGRID) [PMID 33961781]; ST7L (BioGRID) [PMID 33961781]; STUB1 (BioGRID) [PMID 32614325]; TAP2 (BioGRID) [PMID 33961781]; TMBIM6 (BioGRID) [PMID 32614325]; TMEM186 (BioGRID) [PMID 33961781]; TMEM268 (BioGRID) [PMID 33961781]; TMEM33 (BioGRID) [PMID 32614325]; TMEM39A (BioGRID) [PMID 33961781]; TMEM63B (BioGRID) [PMID 33961781].
MARCHF4 interacts with TMEM94 (BioGRID) [PMID 33961781]; TRAFD1 (BioGRID) [PMID 32614325]; TRIM13 (BioGRID) [PMID 33961781]; TYMS (BioGRID) [PMID 32614325]; UBE2D1 (BioGRID) [PMID 14722266]; UBE2H (BioGRID) [PMID 14722266]; ULBP1 (BioGRID) [PMID 20870941]; VRK2 (BioGRID) [PMID 33961781]; WLS (BioGRID) [PMID 32614325]; YWHAH (BioGRID) [PMID 32614325]; ZMPSTE24 (BioGRID) [PMID 32614325, 33961781].